GO term: positive regulation of fast-twitch skeletal muscle fiber contraction
Species: Gallus gallus
Database: Gene Ontology annotations
Description: Any process that activates or increases the frequency, rate or extent of fast-twitch skeletal muscle contraction.
Identifier: GO:0031448
Synonyms: positive regulation of fast-twitch skeletal muscle contraction; up regulation of fast-twitch skeletal muscle contraction; up-regulation of fast-twitch skeletal muscle contraction; upregulation of fast-twitch skeletal muscle contraction
Parent terms: is a regulation of fast-twitch skeletal muscle fiber contraction; is a positive regulation of striated muscle contraction
Regulates: positively regulates fast-twitch skeletal muscle fiber contraction
Aspect: biological process
Evidence codes: ISS sequence or structural similarity

Genes annotated directly (1):
- ATP2A1 (ATPase, Ca++ transporting, cardiac muscle, fast twitch 1): involved in, ISS
